Kinase: WNK1 (WNK lysine deficient protein kinase 1)
Organism: Homo sapiens
Source: KEA3, HIPPIE library
Content: binding partners from HIPPIE

Interacting proteins (110):
AAK1, AAMP, ACO2, ADRB2, AKT1, ARAF, ATXN1, BAD, BAG3, BAG4, CDC42, CGNL1, CHAF1A, CIAO2B, CLTB, CLTC, COPS5, CPAP, CSDE1, E2F3, EFTUD2, EIF2B2, EIF3A, EIF3K, EPB41L2,
ESR2, FAM13B, FAM53C, FEZ1, FHL3, FHOD1, FLNC, GAK, GLIS2, GNAO1, GTSE1, HAO2, HDAC9, HIVEP2, HMGN2, HNRNPD, HSCB, HSPA8, IRAG2, ITPRID2, KIAA0232, KLHL2, KLHL3, LCP2, MADD,
MAP2K1, MAP3K2, MAP3K3, ME2, MED4, METTL6, MLF1, MMS19, MPHOSPH9, MSL2, MT-ATP8, MYH9, NEDD4L, OCRL, OXSR1, PICALM, PLEC, PPP1CA, PRKAR1A, PRKAR1B, PVR, RANBP9, RAP1GAP2, RAPGEF5, RASAL3,
RBX1, RMDN3, RMND5A, SERPINB13, SGK1, SINHCAF, SLC13A3, SLC9A1, SPDL1, STAMBPL1, STX1A, SUMO1, SYNPO, SYNPO2, SYT2, TNFAIP3, TNRC6A, TNS1, TRIM25, TSC22D1, TSC22D4, TULP3, UBE2I, UNC13A, UPF2,
WNK1, WNK2, WWTR1, XPO1, YWHAB, YWHAG, YWHAQ, YWHAZ, ZNF839, ZYX
